# BMP1

Organism: Homo sapiens
Source: Harmonizome dataset Pathway Commons Protein-Protein Interactions
Set type: interacting protein
Association: protein-protein associations from low-throughput or high-throughput protein-protein interaction data
Measurement: association by data aggregation

bone morphogenetic protein 1. This gene encodes a protein that is capable of inducing formation of cartilage in vivo. Although other bone morphogenetic proteins are members of the TGF-beta superfamily, this gene encodes a protein that is not closely related to other known growth factors. This gene is expressed as alternatively spliced variants that share an N-terminal protease domain but differ in their C-terminal region. [provided by RefSeq, Aug 2008] (NCBI Entrez Gene Database, 649)

Genes (42):
ADRA1A, APOA1, BAMBI, CHRD, COL11A1, COL11A2, COL1A1, COL1A2, COL24A1, COL27A1, COL2A1, COL3A1, COL5A1, COL5A2, COL5A3, COL7A1, FKBP1A, GEM, GH1, HRAS, HSPG2, LAMA3, LAMB3, LAMC2, LOX,
LOXL1, LOXL2, LOXL3, LOXL4, MAP3K7, MAP3K7CL, MSTN, NRAS, PRL, RRAS, SMAD1, SMAD2, SMAD3, SMAD9, TP53, TWSG1, YLPM1

Link: http://www.ncbi.nlm.nih.gov/gene/649
